# regulation of camp metabolic process

Organism: Homo sapiens
Source: Harmonizome dataset GO Biological Process Annotations 2015
Set type: biological process

Any process that modulates the frequency, rate or extent of the chemical reactions and pathways involving the nucleotide cAMP (cyclic AMP, adenosine 3',5'-cyclophosphate). (Gene Ontology, GO_0030814)

Genes (127):
ABCA1, ACR, ADCY7, ADCYAP1, ADCYAP1R1, ADM, ADORA2A, ADORA2B, ADORA3, ADRA2A, ADRB1, ADRB2, ADRB3, AKAP12, AKAP5, AKAP6, APLP1, AVP, AVPR2, CALCA, CALCR, CALCRL, CAP1, CAP2, CCR2,
CEP290, CHRM1, CHRM2, CHRM3, CHRM4, CHRM5, CRH, CRHR1, CXCL10, CXCL11, CXCL9, DRD1, DRD2, DRD3, DRD4, DRD5, EDN1, EDNRA, EDNRB, EGLN1, FSHR, GABBR1, GABBR2, GALR1, GALR2,
GALR3, GCG, GHRH, GHRHR, GIPR, GLP1R, GNAI2, GNAI3, GNAL, GNG7, GPER1, GPR161, GPR21, GPR3, GPR52, GPR65, GPR87, GRM2, GRM3, GRM7, GRM8, GSK3A, HRH1, HRH2, HRH3,
HRH4, HTR1B, HTR1E, HTR4, INSL3, LHCGR, LTB4R2, MAPK7, MC1R, MC2R, MC3R, MC4R, MC5R, MRAP, MRAP2, NF1, NPFFR2, NPPC, NPR3, NPY2R, NTRK1, NTRK2, OPRM1, OXER1, P2RY11,
P2RY13, PALM, PDE2A, PF4, PKD2, PRKCA, PTGIR, PTH, PTHLH, RACK1, RAF1, RAMP1, RAMP2, RAPGEF3, RLN2, RXFP2, SSTR4, TAAR1, TAAR2, TAAR5, TAAR6, TAAR8, TIMP2, TSHR, UCN,
VIP, VIPR2

Link: http://amigo.geneontology.org/amigo/term/GO:0030814
